Organism: Mus musculus
Source: MSigDB 2026.2.Mm, Mammalian Phenotype Ontology

Members (15):
Rax Tet1 Nr5a1 Avp Gpr101 Arnt2 Tph2 Grn Nkx2-1 Otp Sim1 Zg16 Opn4 Naglu Hap1

Gene set: MP_ABNORMAL_HYPOTHALAMIC_NUCLEUS_MORPHOLOGY
any structural anomaly of one or more of the nuclei of the brain that are part of the hypothalamus
Exact source: MP:0020872
